Organism: Homo sapiens
Source: Harmonizome dataset PFOCR Pathway Figure Associations 2024
Set type: pathway
Association: protein-pathway associations extracted from figures in published literature
Measurement: association by literature curation

Genes (15):
- BCL10 (BCL10 immune signaling adaptor)
- CARD10 (caspase recruitment domain family member 10)
- CARD14 (caspase recruitment domain family member 14)
- CARD9 (caspase recruitment domain family member 9)
- FADD (Fas associated via death domain)
- LCK (LCK proto-oncogene, Src family tyrosine kinase)
- MALT1 (MALT1 paracaspase)
- PLCG1 (phospholipase C gamma 1)
- TAB1 (TGF-beta activated kinase 1 (MAP3K7) binding protein 1)
- TAB2 (TGF-beta activated kinase 1 (MAP3K7) binding protein 2)
- TRADD (TNFRSF1A associated via death domain)
- TRAF2 (TNF receptor associated factor 2)
- TRAF5 (TNF receptor associated factor 5)
- TRAF6 (TNF receptor associated factor 6)
- ZAP70 (zeta chain of T cell receptor associated protein kinase 70)

Gene list: PMC3119514__F2
TNFA and TCR activation pathways (Pathway Figure Optical Character Recognition, )
Study: PMC3119514
Link: https://pfocr.wikipathways.org/figures/PMC3119514__F2.html
